Organism: Homo sapiens
Source: miEAA, GO Annotations indirect mature

microRNAs (120):
hsa-miR-101-3p hsa-miR-103a-3p hsa-miR-106a-5p hsa-miR-106b-5p hsa-miR-107 hsa-miR-1184 hsa-miR-1204 hsa-miR-1205 hsa-miR-1226-3p hsa-miR-124-3p hsa-miR-125a-5p hsa-miR-125b-1-3p hsa-miR-125b-5p hsa-miR-1268a hsa-miR-1268b hsa-miR-128-3p hsa-miR-1289 hsa-miR-139-5p hsa-miR-143-3p hsa-miR-144-3p hsa-miR-155-5p hsa-miR-15b-5p hsa-miR-16-5p hsa-miR-17-3p hsa-miR-17-5p
hsa-miR-199a-3p hsa-miR-199b-3p hsa-miR-204-5p hsa-miR-208a-5p hsa-miR-208b-5p hsa-miR-20a-5p hsa-miR-20b-5p hsa-miR-211-5p hsa-miR-2110 hsa-miR-2114-5p hsa-miR-216a-3p hsa-miR-218-5p hsa-miR-222-5p hsa-miR-24-3p hsa-miR-26b-5p hsa-miR-27a-3p hsa-miR-27b-3p hsa-miR-29a-3p hsa-miR-29b-3p hsa-miR-29c-3p hsa-miR-3064-3p hsa-miR-3065-3p hsa-miR-3129-5p hsa-miR-3147 hsa-miR-3148
hsa-miR-3158-5p hsa-miR-320a-3p hsa-miR-323a-5p hsa-miR-339-5p hsa-miR-345-3p hsa-miR-3609 hsa-miR-3622a-5p hsa-miR-3681-3p hsa-miR-3918 hsa-miR-3926 hsa-miR-4269 hsa-miR-4271 hsa-miR-4284 hsa-miR-4319 hsa-miR-4324 hsa-miR-4425 hsa-miR-4433a-3p hsa-miR-4435 hsa-miR-4524a-3p hsa-miR-4524b-3p hsa-miR-4640-5p hsa-miR-4645-5p hsa-miR-4673 hsa-miR-4708-5p hsa-miR-4711-3p
hsa-miR-4725-3p hsa-miR-4726-5p hsa-miR-4732-3p hsa-miR-4755-3p hsa-miR-4762-5p hsa-miR-4768-3p hsa-miR-4770 hsa-miR-4789-3p hsa-miR-4796-3p hsa-miR-5002-5p hsa-miR-501-5p hsa-miR-506-5p hsa-miR-519d-3p hsa-miR-526b-3p hsa-miR-541-3p hsa-miR-548ah-5p hsa-miR-548s hsa-miR-548v hsa-miR-564 hsa-miR-6088 hsa-miR-654-5p hsa-miR-670-5p hsa-miR-6715b-5p hsa-miR-6716-5p hsa-miR-6741-5p
hsa-miR-6748-5p hsa-miR-6769a-5p hsa-miR-6769b-5p hsa-miR-6780b-5p hsa-miR-6832-3p hsa-miR-6895-5p hsa-miR-7-5p hsa-miR-7153-3p hsa-miR-7158-5p hsa-miR-767-5p hsa-miR-7977 hsa-miR-8055 hsa-miR-8086 hsa-miR-8485 hsa-miR-873-5p hsa-miR-876-3p hsa-miR-892c-5p hsa-miR-92a-2-5p hsa-miR-93-5p hsa-miR-936

microRNA set: sphingolipid catabolic process (GO:0030149)
